Organism: Homo sapiens
Source: miEAA, GO Annotations indirect mature

microRNAs (38):
hsa-miR-106a-5p, hsa-miR-1233-5p, hsa-miR-125a-3p, hsa-miR-1273h-5p, hsa-miR-143-3p, hsa-miR-145-5p, hsa-miR-149-3p, hsa-miR-21-5p, hsa-miR-222-3p, hsa-miR-26b-5p, hsa-miR-29a-3p, hsa-miR-29b-1-5p, hsa-miR-29b-3p, hsa-miR-29c-3p, hsa-miR-30b-3p, hsa-miR-335-5p, hsa-miR-3689a-3p, hsa-miR-3689b-3p, hsa-miR-3689c, hsa-miR-3934-5p, hsa-miR-4434, hsa-miR-4516, hsa-miR-4728-5p, hsa-miR-543, hsa-miR-5703,
hsa-miR-6760-5p, hsa-miR-6778-5p, hsa-miR-6779-5p, hsa-miR-6780a-5p, hsa-miR-6785-5p, hsa-miR-6799-5p, hsa-miR-6825-5p, hsa-miR-6878-5p, hsa-miR-6883-5p, hsa-miR-7106-5p, hsa-miR-744-5p, hsa-miR-764, hsa-miR-767-5p

microRNA set: collagen type XI trimer (GO:0005592)
